# phosphate ion binding

Organism: Homo sapiens
Source: Gene Ontology annotations
Aspect: molecular function
Evidence codes: IDA direct assay; IEA electronic annotation; IMP mutant phenotype; ISS sequence or structural similarity; NAS non-traceable author statement

Binding to a phosphate ion.

Genes annotated directly (13):
- ADSS1 (adenylosuccinate synthase 1): enables, NAS PMID:15786719
- ADSS2 (adenylosuccinate synthase 2): enables, NAS PMID:15786719; NAS PMID:1592113
- CHST14 (carbohydrate sulfotransferase 14): enables, NAS PMID:11470797
- G6PC1 (glucose-6-phosphatase catalytic subunit 1): enables, IMP PMID:12093795
- MTHFD2 (methylenetetrahydrofolate dehydrogenase (NADP+ dependent) 2, methenyltetrahydrofolate cyclohydrolase): enables, IMP PMID:16100107; IDA PMID:8218174
- NCEH1 (neutral cholesterol ester hydrolase 1): enables, IEA
- OTC (ornithine transcarbamylase): enables, IEA
- PDE2A (phosphodiesterase 2A): enables, IDA PMID:15938621
- PNP (purine nucleoside phosphorylase): enables, IDA PMID:18938130
- RELA (RELA proto-oncogene, NF-kB subunit): enables, IDA PMID:10521409
- RPH3A (rabphilin 3A): enables, ISS
- SLC34A2 (solute carrier family 34 member 2): enables, IDA PMID:12488042
- STAT5A (signal transducer and activator of transcription 5A): enables, IEA

Identifier: GO:0042301
Parent terms: is a anion binding
